# 2 iron, 2 sulfur cluster binding (GO:0051537)

Organism: Caenorhabditis elegans
Source: WormEnrichr library Coexpression Predicted GO Molecular Function 2018
Set type: genes predicted for the term from their co-expression with genes already linked to it

Genes (162):
lsy-22 F49C12.12 let-381 ceh-21 hadb-1 psf-1 arx-7 plp-1 sec-61.G pbs-2 cmd-1 dpy-30 C27F2.4 ned-8 pct-1 unc-76 otub-1 nxt-1 F54E7.9 T10B5.4 nuaf-6 snr-5 mpk-1 R12E2.11 ksr-2
tbb-2 Y22D7AL.10 szy-2 lin-3 cfim-1 rbm-22 sld-5 C47G2.3 let-70 vps-29 pas-6 oma-1 rpb-11 saps-1 rpb-6 cap-1 ndx-4 ekl-4 ubc-16 raga-1 let-767 pmlr-1 trpp-5 snr-3 rnh-1.0
ppfr-1 rpb-8 anat-1 txdc-17 ran-1 dlc-1 fkb-2 rpb-5 ska-1 orc-2 mdt-18 snap-1 lcmt-1 arx-3 pal-1 F26D11.1 vhl-1 snu-13 his-72 snr-7 F56C11.3 cks-1 snr-1 elof-1 epg-9
F23C8.13 Y82E9BR.3 F45H10.2 rnp-4 taf-13 cdc-73 cyn-10 isp-1 tin-13 goa-1 rpb-7 mek-1 asp-19 rpb-9 str-136 C08B6.8 apc-11 T13F2.2 rnp-2 nfyb-1 ubc-18 sec-12 rfk-1 Y48A6B.3 C48B6.2
Y54E10A.10 str-221 ssup-72 rpb-12 str-217 cap-2 rib-2 fkb-1 dhfr-1 maea-1 ensa-1 Y54G11A.9 emg-1 snrp-3 frh-1 ubc-9 ceh-38 cgp-1 str-250 rfc-3 Y57G11C.33 rnf-5 sec-61.B str-149 thoc-5
rnp-3 rbx-1 bli-5 T27E9.2 rsp-4 rpb-10 ercc-1 C56E6.2 rnf-126 rsp-6 dbt-1 lsm-1 popl-4 mxl-1 unc-61 lsm-8 sek-3 sucl-1 atp-5 josd-1 ltah-1.1 lsm-4 Y25C1A.7 R08D7.7 gnrr-2
C47B2.2 ash-2 mdt-10 ubc-13 T07F10.3 cyn-11 rsp-3 sqv-3 C53A5.17 C55A1.1 lin-26 lsm-3
